# Gtf2ird1 (general transcription factor II I repeat domain-containing 1)

Organism: Mus musculus
Source: TFLink, small- and large-scale evidence

Targets (6):
Ccl7, Folr1, Csrp2, Tgfbr2, Tgfb2, Dlk1
